Organism: Homo sapiens
Source: Alliance of Genome Resources disease annotations
Evidence codes: IAGP association of genotype and phenotype

Associated genes (1):
- DNAJC19 (DnaJ heat shock protein family (Hsp40) member C19): implicated, IAGP

Disease: 3-methylglutaconic aciduria type 5
A 3-methylglutaconic aciduria that has material basis in homozygous mutation in the DNAJC19 gene on chromosome 3q26.33.
Identifier: DOID:0110000
Synonyms: 3-methylglutaconic aciduria type V; DCMA; DCMA syndrome; dilated cardiomyopathy with ataxia; DNAJC19-related condition; DNAJC19-RELATED DISORDERS
Parent terms: is a autosomal recessive disease; is a cerebellar ataxia; is a 3-methylglutaconic aciduria; is a dilated cardiomyopathy
